Organism: Homo sapiens
Source: Harmonizome dataset HuGE Navigator Gene-Phenotype Associations
Set type: phenotype
Association: gene-phenotype associations by automated GWAS curation
Measurement: genetic association by text-mining

Genes (16):
- CYP2D6 (cytochrome P450 family 2 subfamily D member 6 (gene/pseudogene))
- ACE (angiotensin I converting enzyme)
- DMPK (DM1 protein kinase)
- ECE1 (endothelin converting enzyme 1)
- KCNE2 (potassium voltage-gated channel subfamily E regulatory subunit 2)
- GNB3 (G protein subunit beta 3)
- CAV3 (caveolin 3)
- KCNQ1 (potassium voltage-gated channel subfamily Q member 1)
- CYP1A2 (cytochrome P450 family 1 subfamily A member 2)
- SCN5A (sodium voltage-gated channel alpha subunit 5)
- MT-TL1 (mitochondrially encoded tRNA leucine 1 (UUA/G))
- KCNE1 (potassium voltage-gated channel subfamily E regulatory subunit 1)
- UGT1A4 (UDP glucuronosyltransferase family 1 member A4)
- KCNH2 (potassium voltage-gated channel subfamily H member 2)
- LMNA (lamin A/C)
- KCNJ2 (potassium inwardly rectifying channel subfamily J member 2)

Gene list: Arrhythmia
Any cardiac rhythm other than the normal sinus rhythm. Such a rhythm may be either of sinus or ectopic origin and either regular or irregular. An arrhythmia may be due to a disturbance in impulse formation or conduction or both. (Human Phenotype Ontology, HP_0011675)
